Organism: Rattus norvegicus
Source: miEAA, GO Annotations indirect mature

microRNAs (1):
rno-miR-30e-5p

microRNA set: negative regulation of protein tyrosine phosphatase activity (GO:1903614)
